# GSX1 (GS homeobox 1)

Organism: Homo sapiens
Source: ChEA3, ARCHS4 co-expression library
Content: the 300 genes whose expression follows the factor's most closely across public RNA-seq samples

Co-expressed genes (300):
NOS2, CRYZP2, DUX4L29, RNF113B, SPHKAP, DLL1, NXF4, TBX5, F8, DLX1, SULT1C5P, ZNF90P1, MELTF, TIA1, HHAT, DLX2, ARX, RPS10P21, RPS17P8, OLIG1, FOXN3P1, C1GALT1C1L, CKB, DPRXP5, MGAT1,
SLC39A10, POLN, SNRPFP2, NCAPGP2, DUX4L9, FES, NKX2-1, ARF1P3, CHRNA5, FXYD6, CEACAM20, KCNIP1, PCBP4, BCAN, OVOL3, NOS1, KCNH8, WSCD1, IGKV1OR10-1, GNPDA1, TCF7L2, TMEM97, MARCHF9, GPR37L1, RPGRIP1L,
IGKV1D-42, RAB42, SOX8, CCDC92B, LZTS1, MTND4LP17, SPA17P1, DGKG, OLIG2, SOCS5P4, IGSF21, GATM, MAGED4B, SFTA3, CRB1, EPN2, IGLCOR22-2, CA14, METRN, PHF21B, NKAIN4, PODXL2, AP4S1, SHD, RPS8P6,
PCDHB5, CDK4, DUX4L50, APOD, ST8SIA5, TIGD6, CSPG5, SPATA6L, OR51I2, SCRG1, SEPTIN14P2, JAM3, SCD5, MTND3P17, TCF12, RARRES2, SYT11, OMG, VAX2, PATE4, SOX6, ZNF462, ASIC4, CCNB3P1, SPPL2B,
EHD3, CAPRIN1, PHYHIPL, ERN2, SLC16A2, SOX11, DBI, MEGF11, ZDHHC22, TRIM9, SLC26A10P, DLL3, ANKRD20A5P, PLAAT1, VN1R83P, EEF1AKMT3, CSMD2, MBIP, POU5F2, RTN3, GOLGA8IP, ASCL1, COX6B1P4, MAGED1, NCKAP5,
PCDH19, ELOCP33, PTOV1, ZNF74, GRIK3, BRINP3, LHFPL3, GPM6B, DCAF13P3, ZNF764, DSEL, TERF1P1, LRRTM2, SMOC1, ENPP7P14, RILPL2, HFE, MYO16, GDNF, PIK3R3, PMP2, LARGE1, NOVA1, PTPRZ1, OS9,
PCDHGC3, CHD7, AOC4P, FBXO24, VCF2, TSPAN3, DDR1, PMCHL1, CST3, ERLEC1P1, ATCAY, ANKRD18A, C1QL1, MKRN3, TPSB2, TSPAN31, FTHL17, DPPA5P1, DPP6, SEMA5A, FAM86KP, ST18, KCNE5, AMZ2P1, PCDHGC4,
FOS, LDLRAD3, MARCKSL1, DAND5, TRIB2, NEU4, RBM22P2, RNF157, FAM181B, AMD1P4, GAL3ST4, ATP10B, CHSY1, ATXN10, CAPN9, LCN9, BRINP2, SEC14L3, AGAP2, DOHH, BTBD17, HDAC9, ATP6V0E2, TTC39A, OLA1P3,
RCN2, DLK1, GPR17, TSEN2, SRI, DUX4L37, ADGRG1, NHSL1, RSPRY1, PCDHA9, MACROH2A2, STARD6, AFF2, BCHE, CA10, ZNF880, MANSC1, MYZAP, GPR50, ATXN7L3B, MED15P8, VCAN, VENTXP4, TNR, APOL5,
BBS10, S100B, ATP6V1C1, SHISA4, FAM110B, ZNF621, FIBIN, LIPM, NPB, PHLPP1, GSX2, COPZ1, DPY19L2P2, SEPHS1P1, ZNF595, CCDC38, ZNF620, ARC, MTCO3P19, DCDC2B, ABAT, RTKN, DNER, MRGPRX3, ZNF488,
MTATP6P19, ZBTB8B, RAMP1, NOS2P1, POLR3F, DCLK2, SLC52A1, FBXO21, DUX4L27, GAL3ST1, GHRH, UCK1, PLXNB3, STKLD1, PLPPR1, MCEE, COX18, CACNG4, RFX4, DUX4L34, HDGFP1, CES3, RAB36, KCTD13, PCDHGB8P,
LMBR1, B4GALNT2, PCDHGB7, KCNF1, CLCN2, EYA2, PCDHB2, SCAMP4, LRRC37A13P, GPR12, CRACR2A, CYP2AB1P, PRKAB1, LHX8, PPIP5K1, LRRC37A5P, IZUMO2, TCTN1, MYT1, SEZ6L, GOLGA2P3Y, ZNF569, PPP5D1P, CIPC, CLDN20
